# Polyploidy

Organism: Rattus norvegicus
Source: Rat Genome Database disease ontology annotations
Evidence codes: ISO sequence orthology

The chromosomal constitution of a cell containing multiples of the normal number of CHROMOSOMES; includes triploidy (symbol: 3N), tetraploidy (symbol: 4N), etc.

Genes annotated directly (4):
- Chek1 (checkpoint kinase 1): ISO from CTD PMID:25123929
- Fzr1 (fizzy and cell division cycle 20 related 1): ISO from CTD PMID:25123929
- Tp53 (tumor protein p53): ISO from CTD PMID:25125259
- H2ax (H2A.X variant histone): ISO from CTD PMID:25123929

Identifier: DOID:9005779
Synonyms: Polyploid; Polyploid Cell; Polyploid Cells; Polyploidies; Polyploids
Parent terms: is a Chromosome Aberrations
